Organism: Rattus norvegicus
Source: Alliance of Genome Resources disease annotations
Evidence codes: IEA electronic annotation

Associated genes (1):
- Reep1 (receptor accessory protein 1): implicated via orthology, IEA based on REEP1 (Hsa)

Disease: autosomal recessive distal hereditary motor neuronopathy 6
An autosomal recessive distal hereditary motor neuronopathy characterized by onset of distal muscle weakness in early infancy and that has material basis in homozygous mutation in the REEP1 gene on chromosome 2p11.
Identifier: DOID:0081425
Synonyms: distal hereditary motor neuropathy, autosomal recessive 6; distal spinal muscular atrophy, autosomal recessive, 6; Distal Spinal Muscular Atrophy Type 6; DSMA6; HMNR6
Parent terms: is a autosomal recessive distal hereditary motor neuronopathy
